Set: MP_INCREASED_URINE_URIC_ACID_LEVEL
Species: Mus musculus
Database: MSigDB 2026.2.Mm, Mammalian Phenotype Ontology
Description: greater amount in the urine of the final oxidation product of purine catabolism in humans and primates, but which in rodents and most other mammals is normally is further oxidized by uricase to allantoin that is excreted in the urine
Exact source: MP:0009810

Members (8):
Slc2a9, Cebpd, Uox, Hnf1a, Slc22a12, Abcg2, Umod, Ahr
